SNUC2A
Homo sapiens, Harmonizome dataset CCLE Cell Line Gene Mutation Profiles

disease: colorectal carcinoma (Cell Line Ontology, CLO_0009104)

Set type: cell line
Association: gene-cell line associations by mutation of gene in cell line
Measurement: gene mutation by hybrid capture sequencing

Genes (405):
AAK1 ABCC4 ABI1 ABL2 ACACB ACVR1B ACVR1C ACVR2A ADAM17 ADAM28 ADAM29 ADAM32 ADGRB1 ADGRG4 AFF3 AIFM3 AKAP12 AKAP6 AKAP9 ALPK1 AMER1 AMZ2 ANAPC5 APAF1 APC
AR ARFGEF1 ARHGAP29 ARID1A ASPH ATM ATP8B1 ATR ATRX AURKC AXL BCR BICRA BIRC2 BLM BMP4 BMPR2 BRAF BRD2 BRD3 BRIP1 BRSK1 BUB1 C1QTNF12 CACNA1F
CACNB2 CAD CAMK1G CAMKV CARD10 CARD11 CASP3 CCR6 CDC5L CDC7 CDC73 CDH1 CDH2 CDK12 CDK19 CDK20 CEP43 CFI CHD1 CHD8 CHD9 CHUK CIC CIITA CILK1
CLK2 CLTC CNTN1 CNTRL COL18A1 COL3A1 CREBBP CSF1R CSMD3 CSPG4 CTBP2 CTSV CUBN CXCR4 CYB5R4 CYCS CYFIP1 CYLD CYP3A4 DAPK1 DDR2 DLC1 DLL1 DNMT3B DPYD
DST DSTYK DYRK1A E2F1 ECM1 EDNRA EGF EGFR EIF2AK4 EIF3A EIF3H EIF4G1 ELAVL1 ELF4 ELK1 EP300 EPHA4 EPHB1 EPHB2 EPHB6 ERBB2 ERCC6 ERG ESR1 EXT1
FANCA FANCM FBXW7 FES FGFR2 FGFR4 FH FLI1 FLNA FN1 FNBP1 FOXP1 FZD1 GAS7 GCNT2 GOLGA5 GPC3 GPR137 GPR141 GPR87 GRAMD1B GRB2 GRIA3 GRIN2B GRK2
GRK3 GUCY2C HAPLN1 HDAC2 HDAC6 HECW1 HEPH HIF1A HIPK1 HMGA2 HMMR HNF1A HSPB8 HUNK IDH1 IGFBP5 IKBKB IKBKE IKZF3 IL17RD ILK ITGA10 ITGB4 ITGB6 ITPR1
ITPR2 JAK1 JAK2 JARID2 JAZF1 KALRN KAT6A KAT6B KDM6A KDSR KMT2A KMT2C KRAS LAMA1 LCP1 LNX2 LRP1 LRP1B LRP2 LRP6 LRRK1 LRRK2 LTBR MAF MAGEB16
MAML3 MAP2K2 MAP2K7 MAP3K1 MAP3K12 MAP3K14 MAP3K2 MAP3K3 MAP3K7 MAPKBP1 MARK1 MARK2 MARK3 MAST2 MCF2 MCM4 MECOM MERTK MET MGA MITF MLLT1 MLLT10 MLLT6 MOK
MSH3 MSH6 MSI2 MST1R MYH10 MYH11 MYLK MYO18B N4BP2 NAV3 NCAM1 NCOA1 NCOA2 NEXMIF NFKB1 NFKBIA NIM1K NIPBL NOTCH3 NPAT NPR1 NPR2 NPRL2 NR1H2 NRK
NSD2 NSD3 NTRK1 NUAK1 NUDT10 NUP210 NUP98 OBSCN OMD PASK PAX3 PAX7 PCM1 PDE4DIP PEAK1 PHF3 PICALM PIGU PIK3C2B PIK3C2G PIK3CA PIK3R1 PLCG2 PLD1 PLK2
PLK4 PML POU5F1B PPARGC1A PPM1E PPP2CA PRDM16 PRKCI PRKD3 PRKDC PRKG1 PRP4K PSKH1 PTCH1 PTCH2 PTEN PTPRC PTPRD PTPRU PXN RAD50 RAPGEF2 RARG RASA3 RBL1
RBPJ RECQL4 RELA RET RHPN2 RICTOR RIF1 RIOK3 RNASEL ROBO1 ROCK1 ROCK2 RPL22 RPS6KA5 RPS6KC1 RPS6KL1 RRM2 RUNX1T1 SACS SCRIB SDCCAG8 SEMA5B SEPTIN5 SEPTIN6 SGK1
SH3GL1 SKIL SLC22A15 SMAD2 SMARCA4 SMC2 SNRK SNX19 SP140 SPEG SPTAN1 SRPK1 STAT5A STIL STK24 STK25 STK3 STK31 STKLD1 SULF1 TAB1 TAF1 TAF1L TAOK2 TAOK3
TBCK TCF21 TENM1 TERT TET2 TEX14 TFDP1 TFG TG TGFB2 TGFBR2 TGS1 TIAM1 TLK2 TLN1 TLR3 TNFRSF12A TNIK TNN TNRC6B TOP1 TP53 TP53RK TP63 TPH1
TPO TRIM24 TRIM28 TRIM33 TRIP11 TRPM6 TRPS1 TRRAP TSC2 TTK TTN UBR5 ULK2 ULK4 UNC13C UNC79 USP6 VAV1 VDAC1 VEGFC VPS13B VRK2 WDHD1 WNK1 WNK3
WNK4 XPO5 ZAP70 ZBTB16 ZNF384
